# MCM complex binding

Organism: Homo sapiens
Source: Gene Ontology annotations
Aspect: molecular function
Evidence codes: ISS sequence or structural similarity

Binding to an MCM complex.

Genes annotated directly (1):
- NEIL3 (nei like DNA glycosylase 3): enables, ISS

Identifier: GO:1904931
Synonyms: mini-chromosome maintenance complex binding
Parent terms: is a protein-containing complex binding
